Relations of Homo sapiens ARHGAP9 in MSigDB transcription factor motif sets, through Pathway Commons

ARHGAP9 has its expression controlled by FOXM1; STAT1.